interleukin-23 receptor activity
Canis lupus familiaris, Gene Ontology annotations

Combining with interleukin-23 and transmitting the signal from one side of the membrane to the other to initiate a change in cell activity.

Identifier: GO:0042020
Synonyms: IL-23 receptor activity; IL-23R
Parent terms: is a cytokine receptor activity
Aspect: molecular function
Evidence codes: IEA electronic annotation

Genes annotated directly (2):
- IL12RB1 (interleukin 12 receptor subunit beta 1): contributes to, IEA
- IL23R (interleukin 23 receptor): contributes to, IEA
